# Truncated radial glial cell, Cortex

Organism: Homo sapiens
Source: CellMarker 2.0
Tissue: Cortex
Condition: normal

Marker genes (6):
- CRYAB (crystallin alpha B): experiment (PMID 35132236)
- DDIT3 (DNA damage inducible transcript 3): experiment (PMID 34675437)
- ENO1 (enolase 1): experiment (PMID 34675437)
- FOXJ1 (forkhead box J1): experiment (PMID 35132236)
- NR4A1 (nuclear receptor subfamily 4 group A member 1): experiment (PMID 35132236)
- PGK1 (phosphoglycerate kinase 1): experiment (PMID 34675437)

Papers: Human ALS/FTD brain organoid slice cultures display distinct early astrocyte and targetable neuronal pathology. Nature neuroscience 2021 (PMID 34675437) | Multimodal profiling of the transcriptional regulatory landscape of the developing mouse cortex identifies Neurog2 as a key epigenome remodeler. Nature neuroscience 2022 (PMID 35132236)
